Paneth cells, Colon
Homo sapiens, singleCellBase

Papers: Mucosal Profiling of Pediatric-Onset Colitis and IBD Reveals Common Pathogenics and Therapeutic Pathways
Tissue: Colon

Markers, PMID 31730855 (34):
RPL37A, AFMID, NOL3, RP11-234B24.2, TRAF5, SRM, GRAMD1A, CDKN1C, IFI27L2, NR4A1, PRO, BACE2, RPL31, SDF2L1, CRACR2A, FKBP2, RPL22L1, GADD45G, PROM1, NUCB2, DMPK, TSPYL2, GFUS, RPL12, NR4A2,
GPX2, EIF4EBP1, WDR6, OGT, RPL34, ELAPOR1, C12orf57, RGMB, ANKH

Markers, PMID 31730855 (34):
- AFMID (arylformamidase)
- ANKH (ANKH inorganic pyrophosphate transport regulator)
- BACE2 (beta-secretase 2)
- C12orf57 (chromosome 12 open reading frame 57)
- CDKN1C (cyclin dependent kinase inhibitor 1C)
- CRACR2A (calcium release activated channel regulator 2A)
- DMPK (DM1 protein kinase)
- EIF4EBP1 (eukaryotic translation initiation factor 4E binding protein 1)
- ELAPOR1 (endosome-lysosome associated apoptosis and autophagy regulator 1)
- FKBP2 (FKBP prolyl isomerase 2)
- GADD45G (growth arrest and DNA damage inducible gamma)
- GFUS (GDP-L-fucose synthase)
- GPX2 (glutathione peroxidase 2)
- GRAMD1A (GRAM domain containing 1A)
- IFI27L2 (interferon alpha inducible protein 27 like 2)
- NOL3 (nucleolar protein 3)
- NR4A1 (nuclear receptor subfamily 4 group A member 1)
- NR4A2 (nuclear receptor subfamily 4 group A member 2)
- NUCB2 (nucleobindin 2)
- OGT (O-linked N-acetylglucosamine (GlcNAc) transferase)
- PRO
- PROM1 (prominin 1)
- RGMB (repulsive guidance molecule BMP co-receptor b)
- RP11-234B24.2
- RPL12 (ribosomal protein L12)
- RPL22L1 (ribosomal protein L22 like 1)
- RPL31 (ribosomal protein L31)
- RPL34 (ribosomal protein L34)
- RPL37A (ribosomal protein L37a)
- SDF2L1 (stromal cell derived factor 2 like 1)
- SRM (spermidine synthase)
- TRAF5 (TNF receptor associated factor 5)
- TSPYL2 (TSPY like 2)
- WDR6 (WD repeat domain 6)
